MAP kinase cascade
Homo sapiens, HumanCyc, ConsensusPathDB

Genes (9):
- MAP2K2 (mitogen-activated protein kinase kinase 2)
- NRAS (NRAS proto-oncogene, GTPase)
- MAPK1 (mitogen-activated protein kinase 1)
- MAP2K1 (mitogen-activated protein kinase kinase 1)
- KRAS (KRas proto-oncogene, GTPase)
- YWHAB (tyrosine 3-monooxygenase/tryptophan 5-monooxygenase activation protein beta)
- MAPK3 (mitogen-activated protein kinase 3)
- RAF1 (Raf-1 proto-oncogene, serine/threonine kinase)
- HRAS (HRas proto-oncogene, GTPase)
